Organism: Mus musculus
Source: Alliance of Genome Resources curated wild-type expression
Aspect: anatomical structure

Genes expressed here (1):
- Atp1b1 (ATPase, Na+/K+ transporting, beta 1 polypeptide): (TS23, RNA in situ) PMID:21267068

Structure: gastro-esophageal junction epithelium
Identifier: EMAPA:18269
Parent terms: is a foregut epithelium; part of gastro-esophageal junction; part of gastro-esophageal junction mucosa
